# pancreatic juice

Organism: Homo sapiens
Source: Harmonizome dataset TISSUES Text-mining Tissue Protein Expression Evidence Scores
Set type: tissue
Association: protein-tissue associations from automated text-mining of biomedical literature
Measurement: association by text-mining

The liquid secretion of the exocrine pancreas, which is discharged into the duodenum. (BRENDA Tissue and Enzyme Source Ontology, BTO_0000504)

Genes (131):
- CCK (cholecystokinin)
- REG1A (regenerating family member 1 alpha)
- CLPS (colipase)
- KRAS (KRas proto-oncogene, GTPase)
- NRAS (NRAS proto-oncogene, GTPase)
- PNLIPRP1 (pancreatic lipase related protein 1)
- PNLIP (pancreatic lipase)
- CEL (carboxyl ester lipase)
- REG1B (regenerating family member 1 beta)
- TMPRSS15 (transmembrane serine protease 15)
- PRSS1 (serine protease 1)
- SPINK1 (serine peptidase inhibitor Kazal type 1)
- REG3A (regenerating family member 3 alpha)
- HRAS (HRas proto-oncogene, GTPase)
- CCKAR (cholecystokinin A receptor)
- CTRB1 (chymotrypsinogen B1)
- CSN1S1 (casein alpha s1)
- CELA3B (chymotrypsin like elastase 3B)
- CTRB2 (chymotrypsinogen B2)
- SST (somatostatin)
- CELA3A (chymotrypsin like elastase 3A)
- PLA2G1B (phospholipase A2 group IB)
- INS (insulin)
- PPY (pancreatic polypeptide)
- GAST (gastrin)
- CPA6 (carboxypeptidase A6)
- GP2 (glycoprotein 2)
- CPB1 (carboxypeptidase B1)
- PRSS58 (serine protease 58)
- LTF (lactotransferrin)
- CTSB (cathepsin B)
- CELA1 (chymotrypsin like elastase 1)
- AMY2A (amylase alpha 2A)
- PYY (peptide YY)
- GCG (glucagon)
- GRP (gastrin releasing peptide)
- DBI (diazepam binding inhibitor, acyl-CoA binding protein)
- RPAP2 (RNA polymerase II associated protein 2)
- PRSS3 (serine protease 3)
- USP30 (ubiquitin specific peptidase 30)
- TP53 (tumor protein p53)
- DMRTA1 (DMRT like family A1)
- AGR2 (anterior gradient 2, protein disulphide isomerase family member)
- MLN (motilin)
- CCKBR (cholecystokinin B receptor)
- NTS (neurotensin)
- VIP (vasoactive intestinal peptide)
- SLC26A6 (solute carrier family 26 member 6)
- CFTR (CF transmembrane conductance regulator)
- ITPRID2 (ITPR interacting domain containing 2)
- NPTX2 (neuronal pentraxin 2)
- CPA1 (carboxypeptidase A1)
- CDKN2A (cyclin dependent kinase inhibitor 2A)
- MOGAT3 (monoacylglycerol O-acyltransferase 3)
- PGA3 (pepsinogen A3)
- PGA4 (pepsinogen A4)
- TERT (telomerase reverse transcriptase)
- AQP8 (aquaporin 8)
- S100P (S100 calcium binding protein P)
- TFPI2 (tissue factor pathway inhibitor 2)
- MED15 (mediator complex subunit 15)
- FOXE1 (forkhead box E1)
- MOGAT2 (monoacylglycerol O-acyltransferase 2)
- GGT2P (gamma-glutamyltransferase 2, pseudogene)
- MUC1 (mucin 1, cell surface associated)
- SNRNP40 (small nuclear ribonucleoprotein U5 subunit 40)
- ALB (albumin)
- RNASEH2A (ribonuclease H2 subunit A)
- CHGA (chromogranin A)
- PSMB6 (proteasome 20S subunit beta 6)
- A1BG (alpha-1-B glycoprotein)
- CEACAM7 (CEA cell adhesion molecule 7)
- MOGAT1 (monoacylglycerol O-acyltransferase 1)
- KPNA3 (karyopherin subunit alpha 3)
- CBLIF (cobalamin binding intrinsic factor)
- GGT1 (gamma-glutamyltransferase 1)
- MED25 (mediator complex subunit 25)
- GHRL (ghrelin and obestatin prepropeptide)
- CPA5 (carboxypeptidase A5)
- SYCN (syncollin)
- ATP12A (ATPase H+/K+ transporting non-gastric alpha2 subunit)
- ATP4A (ATPase H+/K+ transporting subunit alpha)
- GMDS (GDP-mannose 4,6-dehydratase)
- STC1 (stanniocalcin 1)
- GPR35 (G protein-coupled receptor 35)
- CCNI (cyclin I)
- CLEC3A (C-type lectin domain family 3 member A)
- KPNA1 (karyopherin subunit alpha 1)
- SLC26A3 (solute carrier family 26 member 3)
- CLEC2B (C-type lectin domain family 2 member B)
- CTSE (cathepsin E)
- CLEC10A (C-type lectin domain containing 10A)
- PIDD1 (p53-induced death domain protein 1)
- NSG2 (neuronal vesicle trafficking associated 2)
- KLK1 (kallikrein 1)
- CD79A (CD79a molecule)
- CPA3 (carboxypeptidase A3)
- HSP90B1 (heat shock protein 90 beta family member 1)
- GDI2 (GDP dissociation inhibitor 2)
- PGRMC2 (progesterone receptor membrane component 2)
- CTRC (chymotrypsin C)
- XPR1 (xenotropic and polytropic retrovirus receptor 1)
- CALCA (calcitonin related polypeptide alpha)
- S100A6 (S100 calcium binding protein A6)
- CA2 (carbonic anhydrase 2)
- SFN (stratifin)
- NPR3 (natriuretic peptide receptor 3)
- LIPA (lipase A, lysosomal acid type)
- CHN2 (chimerin 2)
- AQP6 (aquaporin 6)
- CDIPT (CDP-diacylglycerol--inositol 3-phosphatidyltransferase)
- PER1 (period circadian regulator 1)
- PER3 (period circadian regulator 3)
- OLFM4 (olfactomedin 4)
- UMOD (uromodulin)
- CFAP74 (cilia and flagella associated protein 74)
- SFRP1 (secreted frizzled related protein 1)
- NNMT (nicotinamide N-methyltransferase)
- GPLD1 (glycosylphosphatidylinositol specific phospholipase D1)
- BTD (biotinidase)
- TRIM37 (tripartite motif containing 37)
- GPR39 (G protein-coupled receptor 39)
- TF (transferrin)
- ACP3 (acid phosphatase 3)
- LEP (leptin)
- BACE2 (beta-secretase 2)
- GPT2 (glutamic--pyruvic transaminase 2)
- SLC9A5 (solute carrier family 9 member A5)
- PIGR (polymeric immunoglobulin receptor)
- MUC4 (mucin 4, cell surface associated)
- PER2 (period circadian regulator 2)
